ATOH7 (atonal bHLH transcription factor 7)
Homo sapiens, ChEA3 tissue library, pancreas

Content: genes co-expressed with the factor in samples of this tissue

Co-expressed genes (300):
RP4-612B15.2, RP11-244J10.1, RPS3AP47, PPIAL4C, RP4-612B18.1, RP11-112J1.1, RP11-69M1.4, RP11-159H3.1, RPS15AP40, RP11-215A21.2, RPL17P37, RP11-16L9.1, CTD-2086L14.1, AP002381.2, AC009245.3, RPL13P2, RP4-575N6.2, AC017079.4, H3-5, RP11-6K23.1, RPL34P1, COX8C, HSPE1P1, RP11-20O24.4, RP11-175E9.2,
RPS15AP24, RP11-266L9.4, RPL11P5, RPL12P6, RP1-140K8.2, RP11-983G14.3, RPEL1, RPS2P52, RPL27AP, RP11-234N17.1, RP11-108B14.4, RPL21P132, RP11-254G11.1, RPL5P28, RP11-227H15.7, RP13-824C8.2, AC007389.2, RPL17P49, CIR1P3, HSPE1P2, CBX3P8, RPL23AP16, IGBP1P1, RP11-609L23.2, RP11-363H12.1,
RPS3AP12, RP11-277B15.1, RP11-203F10.6, RPL13P, RP11-366I13.3, AC096649.1, RP11-624L12.1, RP11-700P18.2, RP11-405L18.4, RPS15AP17, RP11-333A23.2, OR7E37P, CTD-2182N23.1, RP11-389O22.5, NACAP7, RP11-36C20.1, OR10AE3P, RP11-1042B17.2, AC111155.1, RPL7P9, RPL5P27, RP11-58A11.2, RP11-591L14.1, RPL21P116, RP11-165H4.2,
AC013267.1, RP1-144C9.2, RP11-429A20.2, HMGB1P42, RP11-730A19.7, EIF4A1P3, RPL17P45, RPL17P40, RP11-306I1.1, CTD-2028E8.1, RP11-270L13.1, RPL36AP21, EIF4A1P13, MS4A13, CTD-2410N18.1, MED28P8, EI24P1, DUTP5, RFESDP1, AP000797.2, RP11-448G4.2, RP11-92K2.2, HMGB1P13, RP11-439A17.5, RPS2P24,
MRPS21P2, RPL9P3, RP11-434J24.2, RP11-809H16.3, RP11-140L24.3, RPL21P50, FHP1, RP11-81A22.5, RP11-97O12.3, RP11-401E9.3, RPL12P8, RPL23AP58, CTD-2014N11.1, RPL5P15, TUBB4BP3, RP11-132G19.3, NDUFS5P3, AC104634.3, RP11-793K1.1, RP11-151H2.3, RPS17P1, RP11-401F2.2, RPL21P112, AP000889.2, CTD-2311A18.1,
OR7E111P, OR4C1P, RP11-195C7.2, RP11-113K21.1, NACAP5, RP11-325P15.2, RPL6P29, RP11-325E5.4, AC133551.1, RP5-1065J22.4, RP11-158I9.1, ALG1L9P, RP11-671E7.1, RPLP1P13, GRPEL2P2, NACAP2, GTF3AP6, HMGB1P30, MRPS16P2, RPL35P1, AC136612.1, MTND5P23, AC025750.5, RP4-612C19.1, RPL17P44,
RPL12P33, RP11-570G20.1, CTD-2515H24.1, RP11-118F2.2, RPL5P10, FAUP1, RP11-466F5.3, COX4I1P1, RP11-14C10.2, RP1-290I10.2, RP11-360O19.5, RP11-592N21.1, RPL22P11, RPL5P12, SAR1AP3, RP11-119H12.1, COX5AP2, RP11-415I12.1, RBMX2P3, RP5-1136G2.1, RP11-597K23.1, RPS13P2, VDAC1P4, GSTO3P, AC005363.9,
RP11-51L5.1, RP5-1068B5.1, RP11-67P15.1, CTD-2651C21.3, RBMY2FP, GS1-388B5.4, RPL17P43, RPL13AP, OR7E43P, CCDC70, RPL21P23, RPL13P6, RP11-234B24.5, RP11-578F21.3, ARL6IP1P2, RP11-48B14.1, RPS7P3, HIGD1AP8, PPP1R2P10, RP11-680L20.1, RPL5P7, RP11-718B12.5, TOMM20L, RPL23AP25, SCGB1D2,
RP11-71C5.2, RP11-326E7.1, FRMD8P1, RPL29P28, RP11-745A24.2, RPS24P16, MRPS21P1, RP11-115M14.1, RP11-366M4.17, ELOCP31, RPS26P28, IL17C, NXT1P1, OR5BT1P, ATP5MC1P7, CTC-425K20.1, AP000797.1, RP11-81A1.3, TMA16P2, AC007551.2, RPL5P5, RPL10P14, PNLIPP1, RP11-90E9.1, OR52N3P,
DHRS4L1, YPEL5P2, RP5-1050K3.3, RP11-820K3.2, RPS17P2, WASHC2EP, RP11-571F15.3, RPL21P5, RP11-302B13.1, RP11-382N13.1, RP1-196A12.1, RP11-214K3.25, RPL34P23, C1orf141, HMGN2P40, BMS1P15, NDUFS5P2, SAA3P, RP11-347H15.5, SERBP1P4, RPS7P2, C1QTNF9B, RPS27P25, RPL7P44, SPTLC1P4,
RP11-8J23.1, RPL27AP8, RP11-458I7.1, RPSAP27, RP11-587D21.1, HMGB3P1, RP11-295P9.2, ELOCP3, RPS26P15, ZFYVE9P1, RPL13AP2, RP11-25H11.1, HSPE1P8, OSTCP5, PDCD5P1, OR4A40P, RP3-476K8.4, RPL18AP3, MTATP6P13, OR7E106P, RP11-402L1.12, EEF1GP4, RPL15P2, RPS15AP1, RPL13AP3,
IL26, CTD-2312P21.1, CDIPTOSP, RP5-1118D24.2, NMNAT1P1, RP11-7F17.1, RPS19P3, RP11-195C7.3, CKLF-CMTM1, CTD-2290C23.2, RPL23AP65, RP11-5O23.1, GGTA2P, RPL21P13, C2orf69P1, RPL21P7, RPS7P10, RPL5P3, RP11-428G5.1, RP1-228H13.1, RPS8P3, TP53TG3F, PPP1R1AP1, OR51A3P, RPS26P56
